early infantile epileptic encephalopathy
Homo sapiens, Rat Genome Database disease ontology annotations

A neonatal period electroclinical syndrome that is characterized by tonic spasms and partial seizures.

Identifier: DOID:0050709
Synonyms: DEVELOPMENTAL ENCEPHALOPATHY WITH EPILEPSY; EARLY-INFANTILE DEE; early infantile epileptic encephalopathy with burst-suppression; EARLY INFANTILE EPILEPTIC ENCEPHALOPATHY WITH SUPPRESSION BURSTS
Parent terms: is a neonatal period electroclinical syndrome
Child terms with annotated genes: congenital disorder of glycosylation type IIm (2); developmental and epileptic encephalopathy 64 (2); developmental and epileptic encephalopathy 85 (1); developmental and epileptic encephalopathy 90 (1); multiple congenital anomalies-hypotonia-seizures syndrome 2 (1); developmental and epileptic encephalopathy 8 (1); developmental and epileptic encephalopathy 56 (1); developmental and epileptic encephalopathy 55 (1); developmental and epileptic encephalopathy 57 (2); developmental and epileptic encephalopathy 58 (1); developmental and epileptic encephalopathy 59 (1); developmental and epileptic encephalopathy 39 (1); developmental and epileptic encephalopathy 18 (3); developmental and epileptic encephalopathy 15 (1); developmental and epileptic encephalopathy 23 (1); developmental and epileptic encephalopathy 32 (1); developmental and epileptic encephalopathy 38 (1); developmental and epileptic encephalopathy 54 (3); developmental and epileptic encephalopathy 50 (1); developmental and epileptic encephalopathy 62 (1); developmental and epileptic encephalopathy 11 (50); Dravet syndrome (7); developmental and epileptic encephalopathy 44 (2); developmental and epileptic encephalopathy 47 (1); developmental and epileptic encephalopathy 63 (1); developmental and epileptic encephalopathy 40 (1); developmental and epileptic encephalopathy 45 (1); developmental and epileptic encephalopathy 24 (1); developmental and epileptic encephalopathy 65 (1); developmental and epileptic encephalopathy 19 (1); developmental and epileptic encephalopathy 60 (1); developmental and epileptic encephalopathy 51 (1); developmental and epileptic encephalopathy 61 (1); developmental and epileptic encephalopathy 37 (1); developmental and epileptic encephalopathy 4 (3); developmental and epileptic encephalopathy 31A (3); developmental and epileptic encephalopathy 5 (2); developmental and epileptic encephalopathy 14 (3); developmental and epileptic encephalopathy 3 (1); developmental and epileptic encephalopathy 49 (1); developmental and epileptic encephalopathy 41 (1); developmental and epileptic encephalopathy 21 (1); developmental and epileptic encephalopathy 27 (1); developmental and epileptic encephalopathy 13 (2); developmental and epileptic encephalopathy 66 (1); developmental and epileptic encephalopathy 43 (1); developmental and epileptic encephalopathy 48 (1); developmental and epileptic encephalopathy 16 (3); developmental and epileptic encephalopathy 17 (1); developmental and epileptic encephalopathy 29 (1); developmental and epileptic encephalopathy 28 (1); developmental and epileptic encephalopathy 25 (1); developmental and epileptic encephalopathy 42A (2); developmental and epileptic encephalopathy 52 (2); developmental and epileptic encephalopathy 46 (1); microcephaly, seizures, and developmental delay (2); developmental and epileptic encephalopathy 35 (1); developmental and epileptic encephalopathy 12 (3); developmental and epileptic encephalopathy 34 (1); developmental and epileptic encephalopathy 26 (2)
Evidence codes: IAGP association of genotype and phenotype; ISS sequence or structural similarity

Genes annotated directly (11):
- GNAO1-AS1 (GNAO1 antisense RNA 1): IAGP from ClinVar PMID:26467025
- SPTAN1 (spectrin alpha, non-erythrocytic 1): IAGP from ClinVar PMID:28492532
- SCN1A-AS1 (SCN1A and SCN9A antisense RNA 1): IAGP from ClinVar PMID:12610651; IAGP from ClinVar PMID:21248271; IAGP from ClinVar PMID:28492532
- KCNB1 (potassium voltage-gated channel subfamily B member 1): IAGP from ClinVar PMID:21270786
- KCNQ2 (potassium voltage-gated channel subfamily Q member 2): IAGP from ClinVar PMID:18414213; IAGP from ClinVar PMID:25741868
- NECAP1 (NECAP endocytosis associated 1): IAGP from ClinVar
- SCN1A (sodium voltage-gated channel alpha subunit 1): IAGP from ClinVar PMID:12610651; IAGP from ClinVar PMID:18804930; IAGP from ClinVar PMID:28492532
- GOT2 (glutamic-oxaloacetic transaminase 2): IAGP from ClinVar PMID:25741868; ISS from MouseDO
- SCN8A (sodium voltage-gated channel alpha subunit 8): IAGP from ClinVar PMID:28492532; ISS from MouseDO
- GNAO1 (G protein subunit alpha o1): IAGP from ClinVar PMID:25741868
- ARX (aristaless related homeobox): ISS from MouseDO

Further genes annotated to more specific terms (161):
MBD5 TCF7L2 GUF1 ZP2 GLS PIGB NRXN1 GABBR2 NUDT2 SNX27 SYNJ1 GABRG2 PIGA PIGQ SCN3A PNPLA8 YY1 SYNGAP1 TERT CELF2 HCN1 SCN2A CNPY3 HNRNPU CYFIP2
GRIN2B CDK19 SLC12A5 LOC113839516 TRAK1 GABRA1 ANK2 NSUN6 SLC25A12 GABRB1 CUX2 LHX2 LOC109610631 CNOT3 SHANK2 SLC35A2 ITPA SHANK1 AP2M1 YWHAG CNTN2 ARV1 DPP6 CNOT1 FGF12
DALRD3 OPA1 GABRA5 UBA5 ANK3 MED27 CTR9 CHD2 ISLR2 PTPN4 CHD8 GABRB3 KCNA2 SMC1A IL6ST NTRK2 TAF1C MDH2 PCDH19 ATP6V1A CLCN3 NRXN2 TBC1D24 TRNT1 FRRS1L
ARHGEF9 IRF3 BAX NIPBL CPLX1 RHOBTB2 SLC13A5 AP3B2 GRIN2A CACNA1E MDH1 CSDE1 PIGP ALG10 CHD1 ALDH1B1 UFSP2 CDH1 DNM1 GIGYF1 CUL3 WWOX PPP2R1A PHACTR1 GRIN2D
KCNT1 ACTL6B DENND5A LONP1 CACNA1A ADAM22 DOCK7 GABRA2 CDKL5 DYRK1A REPS2 PNKP SCN1B RNF13 UGP2 DMXL2 KCNT2 PARS2 BRSK2 CFAP96 STXBP1 NPRL3 PLCB1 AARS1 SMAP1
FGF13 EPB41L1 SSX1 YTHDF3 XPO1 SIK1 TMEM250 CAD NPHP3-ACAD11 SZT2 HECW2 NUSAP1 SCN9A EP300 NEUROD2 EEF1A2 NCKAP1 GAD1 ST3GAL3 ALG13 PACS2 SCAF4 SLC1A2 SNAP25 SASH1
UGDH CACNG2 ZNF292 WDFY3 CHAMP1 MECP2 SLC25A22 CACNA1C WDR47 NR4A2 CTNND2
